Proteomic analysis cerebellum of TRPML1 -/- mice vs WT at 3 months
Homo sapiens, Enrichr library Enrichr Users Contributed Lists 2020

Set type: gene lists contributed by users
Resource: https://maayanlab.cloud/Enrichr

Genes (226):
NONO, CD44, SRSF11, PLCB4, PDE1C, GM2A, ICMT, LRRC47, PAPSS1, SNRNP70, OGFRL1, PLCB3, FARSB, NACC2, LARP7, MAVS, DDX5, ARFGAP3, ACADVL, BCLAF1, SETD3, NUP35, SLC1A3, G3BP1, MPP3,
SRSF1, PLS3, HSPA2, DOCK9, FRRS1L, PTPN11, HNRNPM, KRAS, UBASH3B, LTA4H, ANXA6, TNC, SLC17A7, CPSF6, ZBTB18, GUF1, FAM131B, ENPP5, SMARCA4, NUP85, CEP76, GBP2, SNW1, RANBP3, SEC61B,
CA8, PQBP1, HACL1, F5, RBBP5, PGM2, SLC41A3, RELN, DGKG, IFIT3, PCIF1, RPS6KA1, RBM42, DDX17, HPX, CPNE9, NAGLU, PPP1R16B, ABI1, SMARCD2, EHD2, GNG2, DGKZ, PRKG1, POLD1,
PLEKHD1, FEZ1, LYN, RPN1, IRF2BP2, SRSF6, CA4, SHISA6, CDK5RAP3, CWF19L1, NXF1, SDHA, SYT2, NAB2, EIF3D, XYLB, MAN2B1, HEPACAM, PREX2, SF3A2, NELFA, PDE12, CTNNBL1, TESC, MNAT1,
CTSL, MANBA, DVL1, DAO, RIMS4, CTSV, PCP2, CHN2, USP39, MAPT, ATP2A3, TRPC3, CDK19, HNRNPL, DIMT1, NFIA, SHF, SLC1A6, KCTD12, NOP58, SYNCRIP, COG6, SF3A3, GRID2, DLAT,
GRIA4, NFIX, RPA1, GABPA, RBM39, DAGLA, NCAM1, PPT1, HOMER3, CBLN3, LRRC40, SGSH, CLIP3, WASL, HSPA1A, PIGS, PHYHIP, VPS37B, GPD2, NRBP1, TERF2, AKT2, ABLIM1, CA7, PRPF38B,
CPT2, TRMT6, CACNG2, AGA, ITPKA, LMNB2, EPDR1, KIRREL3, CAMK4, DPYSL4, APEX1, AK5, HEXB, TPP1, NAAA, CDKN2AIP, RNGTT, GABRA6, NOP56, AIFM1, RNPEP, METTL16, PLS1, GUSB, FUS,
SCFD1, CLIC1, PDLIM5, LCP1, SMCHD1, XKR7, INTS5, PSD3, KHDRBS1, MPP2, SIN3A, DVL1P1, ASPH, NPLOC4, MEF2D, HEXA, ZNF207, PPM1K, SRSF2, GBP3, HP1BP3, RPRD2, PCK2, G3BP2, LGALS3,
PAK1, MPP7, TERF2IP, GGH, CAPN5, PDE5A, NASP, GBP1, ALS2, TNS3, YTHDF1, AGPS, EHD1, PREX1, UBXN7, FAM107B, GNS, ARSB, MAN2B2, SYNPR, LMNB1, CPSF7, ARHGEF33, TUBA8, CADPS2,
CAMKK2
